Organism: Rattus norvegicus
Source: Gene Ontology annotations
Aspect: biological process
Evidence codes: IEA electronic annotation; ISO sequence orthology

Genes annotated directly (2):
- Nrp1 (neuropilin 1): involved in, IEA; ISO
- Nrp2 (neuropilin 2): involved in, ISO

GO term: dorsal root ganglion morphogenesis
The developmental process by which a dorsal root ganglion is generated and organized.
Identifier: GO:1904835
Synonyms: ganglion of dorsal root morphogenesis; ganglion spinalis morphogenesis; spinal ganglion morphogenesis; spinal ganglion part of peripheral nervous system morphogenesis
Parent terms: is a ganglion morphogenesis; part of dorsal root ganglion development
